Organism: Sus scrofa
Source: Gene Ontology annotations
Aspect: biological process
Evidence codes: IEA electronic annotation; ISS sequence or structural similarity

Genes annotated directly (1):
- CHI3L1 (chitinase 3 like 1): involved in, IEA; ISS

Genes annotated directly: involved in, IEA (15):
SNCA, TNFRSF11A, YTHDC2, CITED1, RELA, IL1R1, TLE5, SMPD1, PRKCA, IRAK2, MYD88, TAF9, IRAK1, SRC, TRAF6

Further genes annotated to more specific terms (30):
ADAMTS12, ADAMTS7, CACTIN, CCL2, CXCL8, DAB2IP, EGR1, GBP1, HAS2, HIF1A, HYAL1, HYAL2, IL1RAP, IL36R, IRAK4, MAPK13, MAPK3, MYLK3, NFKBIA, NKX3-1, NR1D1, PTGIS, RPS6KA4, RPS6KA5, SFRP1,
SOX9, ST18, TNIP2, TOLLIP, USP10

GO term: response to interleukin-1
Any process that results in a change in state or activity of a cell or an organism (in terms of movement, secretion, enzyme production, gene expression, etc.) as a result of an interleukin-1 stimulus.
Identifier: GO:0070555
Synonyms: response to IL-1
Parent terms: is a response to cytokine
Child terms with annotated genes: cellular response to interleukin-1 (36)
